Organism: Caenorhabditis elegans
Source: WormEnrichr
Each entry lists genes linked to the term through PubMed papers that mention both.

## anal region
Genes: tax-4, alfa-1, tol-1, daf-2, mrpl-36, ttx-7, sek-1

## corpus
Genes: daf-16, unc-46, unc-47, aak-2, lgg-1, skn-1

## metacorpus
Genes: inx-6, eat-5, unc-6, lin-12, unc-51, unc-73, sax-3

## pharyngeal-intestinal valve
Genes: daf-16, wrt-5, rsks-1, lec-8, aak-2, lec-1

## pharyngeal nerve process
Genes: daf-2, unc-6, rme-2, unc-51, unc-73, sax-3

## tail ganglion
Genes: unc-86, flp-8, unc-1, dpy-20, rol-6, mbr-1

## vas deferens
Genes: elt-7, pha-4, sir-2.1, him-4, try-5, avr-14, mec-10


Collection: Anatomy AutoRIF
